Organism: Canis lupus familiaris
Source: miRDB v6.0
Method: targets predicted by MirTarget, scored from 50 to 100; a score above 80 is most likely real

Predicted targets, score 80 to 90 (31):
- ANKRD50 (ankyrin repeat domain containing 50)
- APPL1 (adaptor protein, phosphotyrosine interacting with PH domain and leucine zipper 1)
- BRINP3 (BMP/retinoic acid inducible neural specific 3)
- CALHM5 (calcium homeostasis modulator family member 5)
- EBF1 (EBF transcription factor 1)
- EPHA6 (EPH receptor A6)
- FAM117A (family with sequence similarity 117 member A)
- FZD4 (frizzled class receptor 4)
- GID8 (GID complex subunit 8 homolog)
- GTF2H1 (general transcription factor IIH subunit 1)
- HRH1 (histamine receptor H1)
- IQSEC3 (IQ motif and Sec7 domain ArfGEF 3)
- KDM1B (lysine demethylase 1B)
- LOC100683646 (EKC/KEOPS complex subunit LAGE3-like)
- MAP7 (microtubule associated protein 7)
- NEK8 (NIMA related kinase 8)
- PHF24 (PHD finger protein 24)
- POLDIP2 (DNA polymerase delta interacting protein 2)
- R3HCC1L (R3H domain and coiled-coil containing 1 like)
- RAB35 (RAB35, member RAS oncogene family)
- RLIM (ring finger protein, LIM domain interacting)
- SIRT1 (sirtuin 1)
- SRGAP1 (SLIT-ROBO Rho GTPase activating protein 1)
- TANC2 (tetratricopeptide repeat, ankyrin repeat and coiled-coil containing 2)
- TSLIG3A (tRNA splicing ligase complex subunit 3A)
- TTC9 (tetratricopeptide repeat domain 9)
- UHRF1 (ubiquitin like with PHD and ring finger domains 1)
- VDAC2 (voltage dependent anion channel 2)
- WSB1 (WD repeat and SOCS box containing 1)
- YIPF5 (Yip1 domain family member 5)
- ZNF641 (zinc finger protein 641)

Predicted targets, score 90 to 100 (20):
- MEP1A (meprin A subunit alpha)
- INSYN2A (inhibitory synaptic factor 2A)
- TSHZ3 (teashirt zinc finger homeobox 3)
- LOC106558995 (zinc finger protein 347-like)
- CNOT2 (CCR4-NOT transcription complex subunit 2)
- PTPN4 (protein tyrosine phosphatase non-receptor type 4)
- COL12A1 (collagen type XII alpha 1 chain)
- IBTK (inhibitor of Bruton tyrosine kinase)
- SEC22B (SEC22 homolog B, vesicle trafficking protein)
- PTPRB (protein tyrosine phosphatase receptor type B)
- RPS29 (ribosomal protein S29)
- VEZF1 (vascular endothelial zinc finger 1)
- KAT7 (lysine acetyltransferase 7)
- RASAL2 (RAS protein activator like 2)
- WDFY3 (WD repeat and FYVE domain containing 3)
- NFAT5 (nuclear factor of activated T cells 5)
- PPP4R3A (protein phosphatase 4 regulatory subunit 3A)
- GRM5 (glutamate metabotropic receptor 5)
- SELENOT (selenoprotein T)
- SRSF9 (serine and arginine rich splicing factor 9)

Transcript models since retired from RefSeq, score 80 or more (85):
- XM_014108916
- XM_014112386
- XM_850180
- XM_014116683
- XM_014112390
- XM_541002
- XM_005633380
- XM_014110115
- XM_535151
- XM_848259
- XM_859534
- XM_014110116
- NM_001003199
- XM_014108895
- XM_014118123
- XM_014112501
- XM_014113783
- XM_014122285
- XM_014110114
- XM_005632156
- XM_014112275
- XM_005633021
- XM_014111623
- XM_005617055
- XM_005635275
- XM_014117998
- XM_014112393
- XM_003433639
- XM_014110119
- XM_014108635
- XM_014111764
- XM_014108918
- XM_863127
- XM_005627569
- XM_014121426
- XM_014122351
- XM_845104
- XM_005627571
- XM_014116681
- XM_014112392
- XM_014112388
- XM_005620768
- XM_014112387
- XM_003434511
- XM_014111762
- XM_014112385
- XM_005631906
- XM_005621398
- XM_014108897
- XM_014110117
- XM_014112391
- XM_005624629
- XM_014113152
- XM_014111763
- XM_014107479
- XM_014122747
- XM_014108917
- XM_014108915
- XM_014112110
- XM_005635274
- XM_014108132
- XM_014112108
- XM_014108914
- XM_014112109
- XM_005624238
- XM_014112389
- XM_014122746
- XM_005620767
- XM_005624236
- XM_005633019
- XM_014111761
- XM_005627570
- XM_014116396
- XM_005627536
- XM_014118111
- XM_014116684
- XM_014117881
- XM_014112266
- XM_014109788
- XM_014116634
- XM_005624234
- XM_005624237
- XM_005624759
- XM_014110113
- XM_005627535

microRNA: cfa-miR-17
